Neural cells, Gastruloids
Mus musculus, singleCellBase

Subtypes: Differentiated neural cells
Papers: Single-cell and spatial transcriptomics reveal somitogenesis in gastruloids
Tissue: Gastruloids

Markers, PMID 32076263 (4):
Hes3, Sox2, Pax6, Sox1
